microRNA set: histone H3-K14 acetylation (GO:0044154)
Species: Homo sapiens
Database: miEAA, GO Annotations indirect mature

microRNAs (221):
hsa-let-7b-5p, hsa-miR-1-3p, hsa-miR-100-5p, hsa-miR-106b-5p, hsa-miR-1236-3p, hsa-miR-124-3p, hsa-miR-1247-3p, hsa-miR-1250-3p, hsa-miR-125b-2-3p, hsa-miR-127-5p, hsa-miR-136-5p, hsa-miR-137-3p, hsa-miR-140-3p, hsa-miR-142-3p, hsa-miR-1468-3p, hsa-miR-153-5p, hsa-miR-154-3p, hsa-miR-155-5p, hsa-miR-17-5p, hsa-miR-181a-5p, hsa-miR-181b-5p, hsa-miR-1827, hsa-miR-183-5p, hsa-miR-186-5p, hsa-miR-188-5p,
hsa-miR-192-5p, hsa-miR-197-3p, hsa-miR-19a-3p, hsa-miR-19b-3p, hsa-miR-205-5p, hsa-miR-20a-3p, hsa-miR-215-5p, hsa-miR-25-3p, hsa-miR-25-5p, hsa-miR-26a-5p, hsa-miR-26b-5p, hsa-miR-302f, hsa-miR-30c-5p, hsa-miR-3117-3p, hsa-miR-3120-3p, hsa-miR-3121-5p, hsa-miR-3127-3p, hsa-miR-3145-3p, hsa-miR-3153, hsa-miR-3165, hsa-miR-3169, hsa-miR-3182, hsa-miR-3185, hsa-miR-3189-5p, hsa-miR-32-5p,
hsa-miR-320a-3p, hsa-miR-331-3p, hsa-miR-335-3p, hsa-miR-340-5p, hsa-miR-345-5p, hsa-miR-3616-5p, hsa-miR-363-5p, hsa-miR-3664-3p, hsa-miR-3680-3p, hsa-miR-375-3p, hsa-miR-378a-5p, hsa-miR-384, hsa-miR-3909, hsa-miR-3929, hsa-miR-411-5p, hsa-miR-4259, hsa-miR-4274, hsa-miR-431-5p, hsa-miR-4325, hsa-miR-4327, hsa-miR-4425, hsa-miR-4433a-3p, hsa-miR-4457, hsa-miR-4478, hsa-miR-4495,
hsa-miR-450a-1-3p, hsa-miR-450b-5p, hsa-miR-452-5p, hsa-miR-4529-5p, hsa-miR-4635, hsa-miR-4649-3p, hsa-miR-4659a-3p, hsa-miR-4659b-3p, hsa-miR-4666b, hsa-miR-4668-5p, hsa-miR-4670-3p, hsa-miR-4676-3p, hsa-miR-4683, hsa-miR-4684-5p, hsa-miR-4686, hsa-miR-4691-5p, hsa-miR-4695-5p, hsa-miR-4704-3p, hsa-miR-4709-3p, hsa-miR-4711-3p, hsa-miR-4715-5p, hsa-miR-4716-5p, hsa-miR-4722-5p, hsa-miR-4727-5p, hsa-miR-4753-3p,
hsa-miR-4758-3p, hsa-miR-4759, hsa-miR-4768-3p, hsa-miR-4768-5p, hsa-miR-4769-3p, hsa-miR-4793-5p, hsa-miR-4799-5p, hsa-miR-484, hsa-miR-485-5p, hsa-miR-487a-3p, hsa-miR-495-3p, hsa-miR-497-3p, hsa-miR-499a-3p, hsa-miR-499b-3p, hsa-miR-501-5p, hsa-miR-5011-3p, hsa-miR-507, hsa-miR-510-5p, hsa-miR-511-5p, hsa-miR-512-5p, hsa-miR-513a-5p, hsa-miR-513b-5p, hsa-miR-513c-5p, hsa-miR-515-5p, hsa-miR-5196-3p,
hsa-miR-519e-5p, hsa-miR-520d-5p, hsa-miR-524-5p, hsa-miR-539-5p, hsa-miR-541-5p, hsa-miR-548a-5p, hsa-miR-548aa, hsa-miR-548ab, hsa-miR-548ac, hsa-miR-548ad-5p, hsa-miR-548ae-5p, hsa-miR-548aj-5p, hsa-miR-548ak, hsa-miR-548am-5p, hsa-miR-548ap-3p, hsa-miR-548ap-5p, hsa-miR-548aq-5p, hsa-miR-548ar-5p, hsa-miR-548as-5p, hsa-miR-548au-5p, hsa-miR-548aw, hsa-miR-548ay-5p, hsa-miR-548az-5p, hsa-miR-548b-5p, hsa-miR-548bb-3p,
hsa-miR-548bb-5p, hsa-miR-548c-5p, hsa-miR-548d-3p, hsa-miR-548d-5p, hsa-miR-548f-5p, hsa-miR-548g-5p, hsa-miR-548h-3p, hsa-miR-548h-5p, hsa-miR-548i, hsa-miR-548j-5p, hsa-miR-548n, hsa-miR-548o-5p, hsa-miR-548t-3p, hsa-miR-548t-5p, hsa-miR-548w, hsa-miR-548x-5p, hsa-miR-548y, hsa-miR-548z, hsa-miR-557, hsa-miR-5571-3p, hsa-miR-5571-5p, hsa-miR-559, hsa-miR-5688, hsa-miR-5690, hsa-miR-5696,
hsa-miR-5699-5p, hsa-miR-573, hsa-miR-579-3p, hsa-miR-590-3p, hsa-miR-6071, hsa-miR-615-3p, hsa-miR-629-3p, hsa-miR-6507-5p, hsa-miR-6515-3p, hsa-miR-664b-3p, hsa-miR-665, hsa-miR-6733-5p, hsa-miR-6739-5p, hsa-miR-6745, hsa-miR-6756-3p, hsa-miR-6780a-3p, hsa-miR-6792-3p, hsa-miR-6809-3p, hsa-miR-6817-3p, hsa-miR-6817-5p, hsa-miR-6828-3p, hsa-miR-6830-3p, hsa-miR-6832-5p, hsa-miR-6833-3p, hsa-miR-6852-3p,
hsa-miR-6865-3p, hsa-miR-6866-3p, hsa-miR-6873-3p, hsa-miR-6875-3p, hsa-miR-6884-5p, hsa-miR-6888-5p, hsa-miR-7110-3p, hsa-miR-7111-3p, hsa-miR-7158-5p, hsa-miR-7160-5p, hsa-miR-767-3p, hsa-miR-7703, hsa-miR-7975, hsa-miR-8080, hsa-miR-8083, hsa-miR-873-3p, hsa-miR-892c-3p, hsa-miR-92a-3p, hsa-miR-92b-3p, hsa-miR-93-5p, hsa-miR-942-5p
